Gene set: PKNOX2
Species: Homo sapiens
Database: Harmonizome dataset JASPAR Predicted Human Transcription Factor Targets 2025
Description: PBX/knotted 1 homeobox 2. Homeodomain proteins are sequence-specific transcription factors that share a highly conserved DNA-binding domain and play fundamental roles in cell proliferation, differentiation, and death. PKNOX2 belongs to the TALE (3-amino acid loop extension) class of homeodomain proteins characterized by a 3-amino acid extension between alpha helices 1 and 2 within the homeodomain (Imoto et al., 2001 [PubMed 11549286]).[supplied by OMIM, Oct 2009] (NCBI Entrez Gene Database, 63876)
Link: https://ncbi.nlm.nih.gov/gene/63876
Set type: transcription factor
Association: target gene-transcription factor associations predicted using known transcription factor binding site motifs
Measurement: association by computational motif search

Genes (2500):
SLC39A13-AS1, H4C15, ZNF701, H3C7, IL3RA, PRR5L, ROPN1, LDLRAD1, PSG8, THOC3, PNKD, ST6GALNAC6, LGALS3, GUCA1ANB-GUCA1A, KRTAP10-6, GRK1, GALP, SLC25A31, FAM209A, STK4, IQCF5, VPS11, TCF7L2, BPNT1, SLC38A1,
FCRLB, OR1J1, KRTAP10-1, CDK5R1, RAB17, EPAS1, ANO5, SULT1C4, TNFRSF19, ARTN, MEA1, BOLA2B, TRPV2, POLR2J3, KLC3, TRAPPC2L, VCL, FBF1, ZBP1, RNF138, TXNL1, CIMIP2C, TBC1D19, DAND5, GCNT3,
ANKRD44, METAP1, H2BC4, SMTNL1, IL9R, POLR1A, RNASE12, CCRL2, PLCG2, CRIPT, CTNNA2, MPC1L, PGAP1, OR10G6, MYOC, CBY2, TSKU, DMBT1, KCNH8, GALNT15, OPN1MW3, SCRG1, SERPINB7, OGFR, TRIM75,
PMPCB, ZNF852, BABAM2, ATF5, TLR9, ZNF615, LCN2, NBPF19, LINC02762, COLEC12, KRTAP10-2, ZKSCAN2, PRR23D2, H2AC11, PMP22, KRTAP16-1, RAB6D, TSHB, OR5L1, SYT12, ZG16, TOR4A, CYP3A7-CYP3A51P, KRT82, IRF7,
TXNDC15, SPSB1, OR10H4, SASH3, CLN3, DUSP13B, EDN3, EIF5AL1, VDAC2, NCR1, GRM7, LYZL6, SLC7A11, VSIR, NLRP8, REXO2, RORA, ZNF358, CAV3, PRSS23, TIMM22, LZTS1, TEX44, OPALIN, ATP23,
MPG, PVRIG, TBC1D26, HNF1A, IQCF2, SLC4A1, KRTAP10-3, ASB14, HEATR5B, GPATCH11, SPACA5B, TAC4, URAD, LRRC31, LACTBL1, UBIAD1, MRPL45, PDCD6IP, PCGF5, CHGA, SLC4A3, CD300LD, CA4, DCDC2B, OR8G5,
MAGEB17, HMGB3, WDR5, QTRT1, PRDX4, PNPLA7, C1QTNF9B, ACOT2, SOAT2, HSPA4L, PADI1, MAL2, SGIP1, SELENOP, CCDC27, MX2, NDUFA1, RNF113A, SELPLG, RPL3L, ADH7, NUDT1, MRM2, BLVRB, FOXP3,
RNASEL, TTC13, CCDC89, TMEM244, TTLL10, ANKRD35, CHORDC1, SEC24A, GPR52, TSFM, DCP2, ZNF79, STON1-GTF2A1L, IL36RN, PLSCR5, TMEM100, SUV39H1, KCNAB2, PLA2G2F, LCE3B, CAMSAP2, NPEPL1, NOL6, GUCA2B, NOMO3,
NOMO1, OR6S1, MYF6, G0S2, DOK3, PSG7, ST6GALNAC2, ZNF160, SMARCB1, STYXL2, NOMO2, LIMK2, RAP1A, SH3BP5, ANXA8L1, ZNF730, LGI1, DAW1, TRIM10, ZNF479, TCP11L2, IGLL1, FAM50A, DBH, TNFRSF17,
TMPRSS11B, OR6X1, LCE1B, CDKL1, BGN, SLN, FOLR2, REELD1, CNTN2, CHMP4B, ATG3, MMP12, STX7, KRTAP11-1, CYGB, CCDC183, LYZL1, METAP2, LDHAL6A, NBPF4, NDUFB10, DEFA1, CHADL, ADAMTSL2, VILL,
FAM181A, CRYZ, TYW3, ITPRIPL1, PROC, DHX8, DCD, OR13C2, TYRP1, OR13C5, ADIPOQ, BBC3, ADGRG1, GLI3, KRTAP2-3, ANKS3, DNAAF8, KRTAP10-5, CCDC32, LINGO4, IKZF4, HIP1R, OR52H1, SEH1L, FOXN1,
PPAN-P2RY11, FIGNL1, CUTC, RGL4, POLR1H, KCNF1, FERMT2, CHURC1-FNTB, CFAP58, OR2T7, TOM1, CDH19, LIPE, ZNF679, SBDS, TNNI3, P2RY4, HRNR, LYSMD2, TMOD2, POU6F2, CALHM3, ADTRP, ANKRD37, CEMIP2,
HECW1, SEPSECS, GYPE, SIK2, COX7B2, BRMS1L, TMEM225, CAVIN2, OR8G3, FGG, TNFRSF1A, UGT3A2, ACOX2, GLYR1, PVALEF, GABRP, WNT3, WNT9B, KLF9, OR52A5, OR4M2B, UFSP2, CFAP96, FMR1NB, CCDC33,
TRPV1, ZP4, GPR151, RNF148, CD5, FAM120AOS, AKR1D1, DIDO1, CR1L, DDI2, OR13C4, TMEM71, PRR20E, CACNG8, GPHRA, RAD51D, OR52E1, STK38L, GRIN3B, CKM, PICK1, MUC1, ATP10A, CDK10, DUSP13A,
DEFB105A, VNN1, CLRN2, PABIR3, OR5M8, NUP85, GHRH, SLC61A1, GZMM, ZNF74, NLRX1, CSRP1, VPS54, SSH1, SLC25A12, METAP1D, SPINK9, NANP, LINC02268, RNF13, SPIC, GABRR1, ARHGAP25, FOCAD, KBTBD8,
IGSF8, TEKTIP1, LNCOG, SPDYE14, CCDC9, TMEM236, MYLK2, TOLLIP, LIPK, AQP8, TNN, PDCD6, OR2AE1, DCANP1, TSPAN16, CTRL, RAB3GAP2, FFAR2, PTP4A1, DIRAS2, PPT2, SLX1A, SLX1B, RNFT1-DT, KRT84,
EPX, CLEC17A, PRAP1, FSHB, SOHLH1, FAHD2A, PXDNL, KLHL35, SAA2, TACR1, CCNY, MRPL43, EFCAB10, NAPSA, ZNF394, VHLL, ABHD4, CYP21A2, ZNF273, NIPAL1, AMY1A, BANK1, BNIPL, FAIM, GH2,
TMEM176A, TMPRSS4, FYCO1, TINAGL1, ABCF1, COX8A, NCKAP1L, PPP1R1B, RAET1E, CDSN, WDTC1, LYZ, TBX19, SEC16B, TLDC2, EIF3I, ARHGEF38, LIM2, WDR88, GAS2L1, UBA5, TANK, KCNMB1, MASP2, MAST3,
ESR1, DHRS7, GJB7, PLA2G4F, DGAT2, ZNF490, OXSR1, P2RY13, IGF1, PTGES, SPDYE6, OPRM1, NUP35, CYP3A4, SPRR1B, EXOSC1, ZDHHC16, PRSS50, FAM156B, SAC3D1, RNF223, KLC1, CD244, OR5M10, ZACN,
SHD, ZNF329, CBFA2T3, TRIM55, AKAP1, TP53RK, IL5RA, PLAC8, APOBR, CPSF2, VWA5B1, ADCK5, NAALAD2, RPS26, INSIG1, OTOP2, USH1G, ZNG1A, OR6J1, CDR2L, PXYLP1, EFCAB12, NDST1, SOAT1, MEAK7,
WDR43, IRF2-DT, RASSF8, GPATCH1, NXPH4, SECTM1, SLC16A5, GFRA1, BCL7A, FN3KRP, ARK2C, CNKSR1, ARPIN-AP3S2, ASL, TMEM101, MIDEAS, CCZ1B, LIN7B, CLEC6A, OR13F1, TEX50, TAAR5, NEURL3, FAM131A, SPATA7,
SSR3, F13A1, G3BP2, GLT8D2, HCFC2, ZFHX3, BPIFB1, GPR32, KCTD2, GINS2, LAIR1, EHBP1, GIGYF2, OR10S1, BEX3, RNASE1, ATP1A4, DPEP1, RORB, TPSD1, PGM2, SLURP1, FMNL2, GPRASP2, AURKAIP1,
LACRT, CDK5RAP2, ZNF512, SAMD7, COG5, TNIP1, UBL5, SPMIP11, SLC4A2, TMED7-TICAM2, PPY, GUCY2D, OR2C1, IFI27, EDDM3B, ZNF346, UIMC1, SNRNP70, TOR3A, LPIN1, MATR3, GML, LTB4R2, RRP1B, SERPINA1,
TMEM69, GPBP1L1, CD3D, RANBP3L, USP17L22, USP17L20, ATP13A3, IFT122, BEST4, ELF5, TPRN, SLC10A5, EBLN2, ADIG, PRR23A, SPATA31D1, NCOA4, RHOD, SLC47A2, CROCC2, ALG1L2, RAB11FIP5, KRTAP4-4, OR9A2, MAGT1,
TMEM247, SBSPON, N4BP3, LGALS16, TPRX2, MTX1, LRTM1, ACHE, EDC4, CAPN10, OR7G1, C4B, DR1, C4A, RAD51AP1, MTPAP, DIPK2B, MZB1, ZNF705B, NAA20, KLHL30, ADPGK, P2RX1, ZNF133, XCL1,
HEYL, PGLYRP4, FANCD2OS, NLGN4X, DPPA4, EEF1AKMT4-ECE2, ARHGAP23, BMPR1B, HSD3B1, NMT1, APOM, PVR, STX4, CCDC28B, QARS1, PCSK6, ADAM12, VPS52, RPS18, MPZ, IL17F, SCARB1, PDYN, ZNF844, PLP1,
SPDYE13, ARID1B, ACP5, ARHGEF6, ATP6V0C, FGD3, ERCC1, SLC35H1, VWF, MTHFSD, MMP7, CNTFR, KRTAP24-1, SPO11, COL6A2, NUGGC, XKR9, LACTB2, SLC24A4, ARMC1, ITGA6, SLC38A3, ANGPT1, SLC16A8, UXT,
LMBRD2, SLC25A22, AIF1, CEP350, UGT2A1, SLC25A15, ENDOU, MPEG1, ZNF709, GALNT3, CYP24A1, RCBTB2, CNGB3, PCP4, UBAP1L, UNC93A, CENPQ, MMUT, ANKRD22, SFTA2, ACER1, ACTG1, MAGEC1, CDY2B, NELFCD,
HAGHL, CEP70, PSG9, PSG11, CYB5R5, LRRTM4, SCARA3, NUCB1, TRIM72, RAMP3, STK17B, TIPE2, CDY1, CLN5, SEPTIN14, SAR1B, SCART1, DCUN1D4, MYO1F, DEPDC5, IL2RB, GFRAL, PCDHB16, NTM, PDIA2,
RNASEH2A, OR10P1, OR51E1, PI4K2B, PI15, CDK5, CPXCR1, ODF4, KIAA0232, OR4B1, SPTBN5, RBAK-RBAKDN, C1QTNF4, SLC5A8, PPP6R2, ITPRIPL2, TMEM81, OR2L13, LRRC55, LRRC52, PCDHA4, LYST, NPIPB13, DMAP1, MYOT,
PALD1, ZNF77, CST11, ASB17, FDXACB1, GPX6, SLC35F2, RAB39A, KRTAP21-1, HTR3A, STXBP1, DCAF6, RNF113B, ZNF587, NDUFB1, HTR3D, ZNF724, FAM25G, AKR1C4, ASNS, PLPPR5, SSBP4, ZNF81, KCNN4, CIDEC,
ATF4, KRT5, CABLES1, ZNF749, KCNIP1, DNASE1L2, MARK2, BLVRA, ZSWIM5, DUSP9, ADRA1A, MNDA, PNPLA8, CD79A, PFKFB1, ADM5, FBXO8, PPIAL4E, ADAD2, ITLN1, MPZL1, DEFB104A, VIL1, PLPP6, DNAJC6,
FLNA, ST3GAL5, IFT43, AKAP4, SPMIP9, CUL4A, CTAGE8, TMEM8B, ESRRB, UBR7, PPP1R36, RNF2, TRAPPC6B, GPR142, PSD3, ATG10, APOBEC4, FBXL15, OR52N1, TTF2, METTL17, MTMR9, NT5C1B-RDH14, XDH, PMF1-BGLAP,
MOGAT3, COX7C, TSPAN13, SLC67A1, LIN37, HGH1, STYX, PEX19, RLIM, KCNV2, OR52E2, LDHB, BFSP2, SLC6A7, NANOS1, PLCD4, OR7G3, PSMD11, KCNK16, PACRGL, KLKB1, ABCB4, PDE8B, GRWD1, NGDN,
PPM1M, GOPC, MRPL33, KRTAP6-1, COBLL1, LAIR2, DRC1, ENPP4, CIMAP1C, PPP2CB, LRRC15, ZNG1C, TPGS1, CD48, GGA2, NPRL2, ZBTB3, SLC6A4, FOXE3, DDX18, SH3D19, CD300C, RHOJ, SCRN3, CIRSR,
MFN1, OR2AP1, NDUFV1, SNRPA, RGS8, OR5F1, CCL3, CA6, HSH2D, ERICH6B, CEP20, RAB3IP, GPAM, MSTN, DCAF7, CYB5R4, RFXANK, SNX2, BLM, SDF4, CEACAM18, AKR1B10, PSMC1, SPAG16, NPFFR2,
EMC10, FRMPD2, FBXO22, RARA, REG4, RNASE3, HEMK2, PI4K2A, ALDH1A2, JADE1, DYSF, PARVB, THRAP3, CD163L1, H2BC1, PUM2, GRM2, GPR87, TRHDE, CXCL17, GCNA, PROP1, KCNRG, SLF2, GLYATL1B,
GJA1, RGS4, CPSF6, APOF, MFSD2B, HAS3, TAS2R20, TSPAN32, CATSPERB, H2AC4, MC3R, PINX1, UTP4, ABRAXAS1, ANP32D, CSTL1, MCCD1, DEFB121, RWDD1, EVI2A, FOXF2, ELMOD3, ENAM, CDH10, PDE7B,
ADAMTS14, ERGIC2, TCAF1, TLX2, LDHD, SLA2, FMO4, CNFN, BUB1B-PAK6, MRRF, REPS1, CDK8, OR13C9, LYPD8, PLA2G12B, LLGL1, ISOC1, KIF20B, HOGA1, CES1, SH2D1B, ITGBL1, CREB3L2, MPP7, GOLGA8B,
COQ8B, CFAP157, IQCC, RNF31, CCDC54, PRKCE, SNRPB2, SSU72L5, EXTL2, SLC30A7, ZSCAN5C, SERPINA9, OR10V1, CRLF2, AKAP6, H2BC11, EVC2, UPK3B, SCAMP2, FNDC8, LINGO1, ADORA2A, TGIF1, IGFBP2, CAMK2B,
MTMR14, COL11A2, CFB, LPP, KRTAP9-1, CBLIF, RNF123, SNTN, CALML5, ATAD1, BCAS3, OR6C76, ATPAF1, RNF10, APOBEC3G, KRABD1, LGALS9C, HMOX1, GPM6A, STK39, OR10W1, PSEN1, RHNO1, OR8B8, ZNF282,
ZNF485, BIRC3, UBE2L6, OTOGL, ZNF420, MTLN, ENTHD1, IFI35, PTPN1, ATP5IF1, P2RX4, MAGEA4, HOXA3, ZNF823, SEMA4A, PARP10, LIFR, SLC15A2, SRY, MROH9, SLC51B, NXF1, DHFR2, CNTLN, FLT3LG,
CLDN4, FAM110D, ZNF429, MLIP, C8B, KLHL6, NGFR, KCNS2, UNK, CCDC200, IER5, PLIN4, KAT2A, CYP4F12, LITAFD, PRCP, SRSF11, LRRC40, ATAT1, PTRH2, PYROXD1, DHDDS, GNGT1, C1QB, FZD4,
DNAI7, GALNT14, TRIT1, APOL5, TAS2R19, PCMTD2, ETFRF1, VASN, LAMC3, TLR3, SUN3, MACIR, IMMP1L, AQP3, ATG13, SMOC1, SEMA3E, MCHR1, TMEM178A, ARK2N, LRP1B, CTDNEP1, KCNK1, S100A8, UGT3A1,
EREG, TMEM270, ARID3A, TGFBI, TSC1, KNG1, POLR2J2, POLR2J, SLC25A19, SAXO6, CALN1, LTA, DNAAF3, KCNC2, PPIF, RDH13, TTC9, PZP, HOOK2, OGDH, VWA2, UTP15, ANKRA2, LAMA4, OR10G3,
OR5J2, OR2V1, MYDGF, IL18BP, RSAD2, ADAMTS13, LTC4S, COX4I1, IFT88, RPN1, GNB5, OR52M1, CADPS, P2RY1, PHLDB3, PSAPL1, HRH2, FOXJ2, ZNF169, TREML2, LIMD1, FLNB, PCARE, CCN6, EXD1,
ZNF626, CAPN9, CELA3B, OPTN, ACYP1, PITRM1, SUSD4, RPL31, ALPP, OR10G2, SIRAL2, TMEM109, PTEN, TTC38, ANKRD39, ANKRD23, MIA, CNPPD1, TSPEAR, CD40, RPS13, MYO7A, GCGR, HIF1AN, EEF1A2,
RNF7, APLP2, EPN3, OR10T2, ZFP36L1, DGCR6L, CDRT15L2, SLC5A4, PCDH9, SPAG6, KRTAP3-1, OR2F2, CTSA, RCC1, ZNF474, ZNF475, ZNF418, GOLGA1, GSKIP, ATG2B, GAPDHS, UBE2Z, CES2, CIAO2B, NXPE3,
FGFRL1, ZNF157, PFKFB2, COX7A2, PLS1, TM7SF2, TERF1, OR51G1, GPR148, AKTIP, NFKBIL1, PROK1, HS2ST1, SELENOF, ZNF556, TM4SF5, PPP1R16B, DNPEP, APBA2, AZIN1, RPL22L1, RFT1, KRTAP13-1, FGD2, KDM4C,
PGAM4, GPAT3, PHF8, ZNF625, HPCAL1, LRRC49, CMTR2, SLC25A34, WDR75, RASSF4, SCPPPQ1, KLHDC2, PRM3, CATSPERG, CCNQ, POLR3GL, NSD2, UPP1, NUDT19, SPNS1, LRRC8C, MPZL3, KIR3DL3, UBE4B, TTC24,
KCTD16, YIPF5, TGFB1I1, SERPINA6, MCM7, LRRC30, TRMT10C, LIN28B, GJD4, FCRL6, TGIF2, CTDSP1, WHR1, TEX12, ERC2, ZNF738, ASIC3, DMPK, KLHL38, DCX, GPS1, TSPYL4, DSE, GOLGA6D, GOLGA6B,
HMGB4, FAM180B, APOH, KCNK18, KBTBD7, IL1B, ZFP36, BDH1, FAM8A1, IL17REL, WNK2, MRTFB, GALNT17, ACTR2, SERPINA12, GRK7, OR51E2, OR51C1, NR4A1, HECA, BSND, TDO2, RICTOR, RSL1D1, LMAN2,
HEPHL1, BNIP3L, CREBRF, DDX41, PCM1, LNP1, TOMM70, PRAMEF6, ZNF737, CHST7, OLFML3, SPMIP5, GCH1, CLDN34, CIMIP2A, LRRC18, KCNAB1, PRKD1, THAP7, OR2M4, INPP4B, IPO4, MFAP5, ZC3H12D, MUC2,
SERINC2, SPICP3, WDFY4, ZFYVE19, PSG5, GAPDH, P2RY10, GCG, SEC23B, MEST, GALNT18, CCR6, OR5H2, PGM1, ITM2C, CATIP, DNAJC22, TNFAIP2, APOBEC3H, NDUFAF2, PRSS36, IGSF10, SETD4, PBXIP1, FGF1,
LRRC37A2, ADAP1, CNEP1R1, GDPD3, RTN4R, IGF2, PAQR8, DNAJA4, EMCN, OR2G2, NDUFB2, IFNAR2-IL10RB, USP17L30, USP17L28, USP17L23, USP17L5, USP17L29, USP17L26, USP17L27, USP17L24, USP17L25, USP17L15, USP17L13, MRGPRD, AGAP6,
CRYGA, RNF216, GGT6, MAPK1IP1L, ZNF682, TMEM120B, WDR26, MTIF2, GLRB, CMTM1, PIGR, CAPN11, TMEM35A, FBXL12, AKR1C3, SNX19, RAD18, MCF2L, SDSL, CELA3A, ERICH5, ITGA3, INKA1, BAG3, ANKRD66,
IL33R, IL18R1, ACD, SPMIP6, TTPAL, DHX40, PSORS1C1, MKS1, NR1H3, HAPLN1, A2ML1, LMTK2, WDR7, TRIM6-TRIM34, MINDY3, RNF185, TIPIN, ADAM20, TMC2, TCN2, PES1, DDI1, GADD45GIP1, STT3A, TSHZ1,
NIPAL2, CEMP1, CD40LG, SPMIP4, EMILIN1, LAPTM5, NCEH1, C1QTNF1, ANKRD12, CORO1A, EHD2, POMZP3, TEDDM1, REEP3, FRG2C, TTPA, GET3, GET1, MTCH2, NUB1, EPC2, IRAG2, CHMP1B, CABCOCO1, GGNBP2,
GLTP, COQ6, TOR1B, COL20A1, DDA1, KRTAP20-1, ALDH5A1, CPAMD8, ODF1, CCR1, ANKMY2, GKN1, GLOD5, DCLK1, NSG1, DYNLT3, LETMD1, SLC22A6, PRR13, METTL26, TXLNA, TNFSF10, MSLN, PWP1, ZNF699,
SCYGR6, RNF40, PRR33, TMEM82, TSPO2, ARFIP1, CPA5, KLK11, GSTCD, GDAP1L1, FARSB, RIN3, KRTAP19-6, KRTAP27-1, RPS7, FSCB, DEFB1, MPPED1, NUP210L, PDE1C, SLFN5, BAG6, HLA-DRB1, HPS1, OR2A7,
TNFRSF10C, GNL3L, ZFYVE27, KRT39, CAPNS2, ZNF445, NANOGNB, STK11IP, DYM, POLR2H, ZBTB8B, PTN, NAIP, SRRM3, RASSF6, FAM81B, PRAMEF1, CDY2A, SCYGR2, SNPH, TOP2A, TOP3B, SPINK13, ZBTB35, TLX1,
GDPD2, ZNF367, SYN2, CD2BP2, ITGB1, KLF2, SRMS, TGFBR3L, CPNE2, PSKH1, HHATL, SPIB, HNF1B, BOLL, MPV17, GPR21, SOX12, KLF7, RFX2, TLE4, TAPBPL, PCDHGC5, SYTL1, KIAA0513, FLACC1,
GGCT, IFNA21, SLC6A5, MYL11, MAGEA8, PTH1R, IMPA1, ZNF17, ARHGAP31, DDX60L, GNAI3, ACADVL, SRL, MAB21L4, PLEKHH2, ERLIN2, ZKSCAN1, TYROBP, TOB1, SH2D1A, ADAM15, FGF3, PCP2, RANBP17, ZNF589,
LKAAEAR1, AP2M1, ZNF793, VMA21, BCO2, ELK4, MAP3K20, LCT, HSD17B3, STON2, CCDC146, H2AB2, FXYD2, EVPLL, ZC3H7A, KRTAP4-9, LOC100996750, VWA3B, SYT10, RBM20, OPN1SW, ATP6V1B1, VBP1, KLHL36, SSTR1,
TBC1D17, FCGR1A, CD300LB, CFAP144, DUS4L-BCAP29, ABCC12, RETN, URI1, MDM4, DHX36, LRP5, ZRSR2, RIPOR1, IFI27L2, RNASE7, DISP1, RIOX2, SCIMP, SCYGR7, XPA, CCL19, SMIM47, ZNF765, NMRK2, TNFRSF6B,
RBM5, DRD5, NPC1L1, OR1S2, TLK2, CUZD1, PNOC, XIRP2, TRIM28, LEAP2, OR2T11, SLC44A5, SMIM29, CSNK2A2IP, PKN2, EDEM2, NANOS3, ZNF366, BCHE, KRTAP20-3, KRTAP19-3, SUMO4, VPS72, PRR23B, KCNA7,
CD82, TACR3, MAGEB6, OR10H3, TRIM64B, SLCO1A2, NPIPB15, TNS1, CDY1B, CCDC174, CCSER2, SLPI, SEC14L5, SCYGR1, ADH1C, WDR73, TLR1, TLR6, KIRREL3, CD22, HCCS, PITHD1, ACOD1, GLB1L3, GPAT4,
ARID4A, RAB25, PECAM1, OR8B12, KBTBD2, PCCB, GASK1A, GNAT3, KRTAP13-4, LAMA2, CASP12, SUN5, FAM161B, PRPF6, IARS1, KLLN, MLDHR, MRPS7, GLMN, TEKT1, ALDH2, TRIM49D2, GUCA1B, ZNF664, DDX50,
ZNF572, DNAJC5, CLRN3, OOSP1, CCDC85A, GNA12, SPEM1, TMEM108, STAB2, OLAH, SLC25A43, SLC1A4, ZNG1B, NSG2, ABCC2, DDX56, DTX4, POLR1D, ATP5MGL, LY6G6C, KCNJ9, TNFAIP8L2-SCNM1, CCDC18, TMEM52B, CAMKMT,
PREPL, AEBP2, MYNN, GFRA3, LILRB1, FAM184A, F2RL2, OR8K5, ARV1, WASH8P, ZNF805, TMEM106C, CEP192, ZP2, OLIG2, GTSF1L, SLC6A12, TENT2, CHRNA6, UNC5CL, ACTG2, ZNF883, EPHX4, EXOSC5, MMP14,
TCHHL1, PHLDB1, SMIM46, B3GNT5, TIFAB, LRRC1, RBM44, BCDIN3D, AHSA1, LAMTOR5, NPY1R, FKBP2, MRPL1, CYP2C8, ZNF33A, EFCAB7, DNAI1, ZNF467, GRXCR1, OPN3, SMAD4, ADAM22, FABP6, FOXG1, ZNF276,
CETN1, OR12D1, EYA3, PI16, DUT-AS1, ZFX, IL36B, SLFN11, TIMM10, ZNF132, SMLR1, RND1, GON7, SPANXN2, PLPBP, CD200R1L, TSPAN33, MT1HL1, SLC9A7, CABP1, NDUFAB1, CHIC2, CCT8, SULF1, AHSG,
NPVF, PPOX, NAT9, USP17L7, FECH, TSPAN10, IL6R, HSPB8, TYW1, AMT, MED7, NR0B2, PEMT, H2BN1, CIC, RBM3, SPCS1, BIRC7, PIN4, MMP8, LRRC61, GPR25, SPEM2, KCNE4, MYO3A,
IL23R, DOCK3, CTNS, EPS15, SHPK, FAM149A, CIMIP7, FBLIM1, SPNS3, SACK1H, NDRG3, DOCK8, BPIFB2, TRIM2, CTSF, TSPYL6, MAP3K11, PCNX3, OR6K6, WFDC3, DNTTIP1, BCL2L13, MAN2A2, RANBP2, HSPB1,
HNRNPM, OR10K1, GHRHR, IL9, TPCN2, B4GALNT2, RASSF9, ZNF683, MVK, MRPL35, EVX1, EMP3, FRMD4A, RANGRF, HDAC11, DCTN2, LBHD2, PLOD2, FKBP11, PYCR1, KCNG4, TPST1, MED11, WFDC10A, PRPF3,
APOL1, NIBAN2, ACTN2, ZNF341, RBM45, CTR9, SERPING1, LRR1, AOX1, KLK9, ARRDC4, RPS29, RPS8, IAPP, RORC, TMEM40, CCN4, PIP5K1A, DNAJC18, ADRA1B, SP8, CCL2, TAF3, GLIS3, AMBN,
NOTCH4, EXOC3, TMLHE, OR1A2, LRCOL1, CNKSR3, B3GALT5, GNMT, MARCHF1, DEFB116, FBXO6, TAGLN3, PPFIBP2, GSX1, TTC31, FBRS, HSD17B4, OR4D10, CRB3, CLRN1, LTK, RTTN, PTPRJ, GLP2R, GSG1L2,
ZNF654, VIT, CRHBP, SERF1A, SERF1B, OR6C3, H2BC21, MMP1, PTCRA, PNPLA1, HBZ, ST8SIA5, FOXR1, AURKB, CCDC13, ZNF551, METTL8, PRMT5, VGLL4, USP21, CPNE1, RUSF1, STUB1, TET1, C1QTNF8,
PRSS58, GAL3ST1, GOLT1B, RECQL, PDE6G, CCNJL, SMYD1, TMEM150B, TINF2, ERP27, KRT86, MAS1L, H2BC5, GMEB2, CCDC136, KMT2E, TEX261, CEACAM8, AKNA, GPATCH4, GRAMD1C, NEU4, COG6, ANKZF1, ATG9A,
EPS8L2, TSSK2, KCNG2, FAM174C, CYB561D2, NELL2, TRIM39, STING1, HIPK1, SMOX, CHODL, HSPB3, AKR1E2, MTMR6, DEFB118, PLA2G4D, HPS5, SNORC, ICOS, NKAPL, LRGUK, FUT3, KCTD14, VAMP1, LRRC10,
TTK, CDH8, RUSC1, EFEMP2, SLC17A7, CELF3, RGPD1, MUC12, DNAJB8, UBC, SYNRG, APOA4, CYP7A1, ZNF888, LOC102724652, CLPTM1, CFHR4, TRIP11, CST5, SZT2, MED8, OR10X1, GK, PTPRF, DGKZ,
THBS3, KBTBD3, RPE, ANKRD33B, P3H2, ATP1A2, CWF19L1, ALKBH8, OASL, PLA2G12A, PTTG2, FFAR3, CXCL14, LDAF1, VRTN, ABCD4, GRID2, CTAGE15, FGFBP2, ANKRD2, MILR1, KCNE1, DOCK2, CDH5, ZNHIT2,
NCAPH, RASGEF1B, IQCK, RUFY1, CCT2, GGTLC2, ZNF112, TGIF2-RAB5IF, TP53I13, GPRASP1, PRB3, TMEM89, PLEKHF2, TCAP, ATXN1L, MS4A8, ZNF575, VPS45, GGT5, SLAMF8, KRTAP1-1, MYO1B, MPP2, SPINK14, ZNF44,
BRDT, RGS20, GALNTL5, TOP1, SCNN1B, FSIP1, SENP8, P2RY14, PLXNC1, GALT, RPL37, TMC3, MATN2, CEACAM16, ZFYVE26, EPB41, ASB5, MAGI1, PLS3, OR10R2, MCM9, KCNT2, ARHGEF37, CHSY3, PRB2,
NOBOX, DCK, ZNF502, RBCK1, RBPJ, CHAF1A, SYTL5, CTAGE9, CTAGE6, TRIM63, CLIP2, MRPS14, ATXN3L, KIAA1143, ADCYAP1, ALG8, CALCB, RAD52, ERC1, RNF14, MYH7, FBXO21, WDR5B, HYLS1, FSHR,
DAZ2, DAZ4, CD86, CYBB, SMIM33, MIPEP, CCDC60, TTYH1, TMX1, GPHB5, FAM47E-STBD1, TLR5, FBXO47, SFTPA2, KIRREL1, OR5AN1, SLC18A2, PTPMT1, NDUFS3, POU1F1, SSR1, CARD16, ARHGAP24, MYH16, ADCY8,
OS9, SELENOV, GABRB3, AKIRIN1, P2RX7, LIMS1, ABHD1, OR1N1, CHRNB1, CUEDC1, LGALS14, PTGES3L-AARSD1, PTGES3L, RUNDC1, CENPI, ZSCAN30, PAGE3, MCU, TSPAN31, KRI1, GPSM2, BCL11B, KRTAP1-3, MAIP1, KLC4,
OXCT1, DBI, CCR3, GNRH1, PAQR5, DYNLRB1, NBEA, FAM9A, ECM2, CAMK4, KIF6, SSU72L3, MFSD1, FKBP14, DYNLL2, MSH5, NQO2, CUL2, ESD, TREML4, SSU72L6, UCN, DHCR7, SCAF1, ARHGAP9,
PCNX1, NLGN4Y, ZNF98, NUTM2D, NUTM2B, NUTM2A, TCEAL9, DEUP1, CC2D1B, CH25H, MAOA, CHD1L, KPNA1, XAGE1A, ATG7, PPM1H, SMIM19, RCAN2, CHPF2, APOL3, GLYAT, SPTA1, SQOR, PRRX1, LHFPL1,
KRT17, RNF186, OR1M1, CMTM7, NUBP2, USP45, TTC36, KRT15, GABRA4, CDCA3, RBP1, KRT4, MYOZ2, USP29, ZNF892, MBIP, THUMPD1, TTC5, FBN1, TRH, USP43, ISX, PADI6, INAFM2, LIPN,
CLEC4C, GFOD2, ITGAL, FPR3, BBS2, TNMD, BCL6, EIF2B3, PRDM9, RERGL, POP5, MOV10, POLK, GP1BA, TEX29, POLGARF, S100A1, WFIKKN2, ABHD2, NDUFA12, PERM1, NSFL1C, ZNF831, ATF3, ACTN1,
RGS22, ATXN7L3B, FTSJ3, PSTK, MOV10L1, PDXDC1, GNA14, MTCH1, SCD, GANAB, BNIP1, PAGE1, SLC22A15, EDARADD, ZNF511, GFM2, NSA2, CEP44, HIP1, LCE3D, PRADC1, EFNA3, APOB, STAC3, ANGPTL6,
EPDR1, PRKAR2B, PCDHGA5, KRTAP23-1, PPP2R2B, MRPS9, RPL36A-HNRNPH2, BTK, RPL36A, GOLGA8G, CD99L2, BCAT2, DNAJC28, TMEM117, UBXN10, PRDM11, GSTA3, SYS1, LYRM1, FREY1, SLC25A16, ZNRF4, VMAC, RETSAT, CCDC134,
DNAAF19, PPIAL4A, PPIAL4C, DDX24, IFI27L1, EIF2S1, GOLGA6L2, S100B, RNLS, TAAR9, ATOSA, VPS4B, TMEM167B, CLBA1, IFI16, CCDC91, DEF8, LIX1, KRTAP5-11, TNP1, JAGN1, BTNL3, PDZK1, KRT37, STEAP3,
ZBTB5, CYP27B1, OR4K13, SLC25A35, ARF6, EVI5, VPS35L, OR2M7, YME1L1, LRIG2, PRPF38B, AK8, TAF11L11, CLEC12B, ABHD6, PRAMEF2, GABARAPL2, ATP10D, ATF7IP2, OR2A4, SIDT1, GCSAML, SNCG, ZNF80, SH2D4B,
GAGE12C, GAGE1, GAGE13, GAGE12H, GAGE12J, GAGE12D, GAGE12E, GAGE12F, GAGE12G, GAGE2E, GAGE2A, CYP4F3, PTPN23, NLRP2, TRAT1, ACSM4, CHCHD5, HMGCLL1, BRIX1, MASP1, EDNRB, MEF2B, BORCS8-MEF2B, RBM18, S100A9,
GFRA4, SELENOI, FAM174A, IGIP, CEACAM21, PECR, OR6T1, NUF2, IQGAP2, ARMCX5, PANK3, ZNF606-AS1, CRB1, PARD6G, KRTAP10-10, NEU3, SLC26A3, KIF5A, PRKAG1, SPATA13, DKK4, CENPS-CORT, PARP1, KCNJ15, CACNA1A,
ZNF19, CLCN3, NEK1, SLC1A7, DAZAP1, RCN1, MBL2, CCNDBP1, MRPS23, MRPS24, OR10K2, KLK4, MOB2, HOOK3, MARVELD2, GOLT1A, MORN4, MRPS27, FPGT-TNNI3K, FBLN2, OR5B3, KRTAP19-8, LY6E, PPM1L, PF4V1,
GPSM3, PDCL3, MROH5, SLC17A2, ZBTB37, ISG20, ZC3H12A, PCDHGA7, H2AC1, SH3PXD2A, RNASEH2B, PDPK1, LCN8, ATXN7, SLC25A33, SERPINB12, ULBP3, CPB1, ANXA2, FUBP3, PCDHA2, RILPL2, BNIP5, TPSB2, RTF2,
PUS3, NCOA1, PANO1, RBBP6, TJP2, KIF3B, CST2, ATG16L1, SFPQ, XCR1, GNPDA1, RAMACL, CROCC, CCPG1, PIERCE2, CD69, ZSCAN10, PTGDR2, LRRC28, TTC23, MSRA, MSL2, THRB, RNF144B, SYNPO2L
